# regulation of oligodendrocyte differentiation

Organism: Homo sapiens
Source: miEAA, miRPathDB GO Biological process mature

microRNAs (4):
- hsa-miR-4761-3p
- hsa-miR-9-3p
- hsa-miR-146a-5p
- hsa-miR-9-5p
